Organism: Homo sapiens
Source: Human Phenotype Ontology gene annotations

Genes with this phenotype in their diseases (1):
- ARSL (arylsulfatase L): Brachytelephalangic chondrodysplasia punctata (ORPHA:79345, occasional)

Further genes annotated to more specific terms (2):
- BMPR1B (bone morphogenetic protein receptor type 1B)
- GDF5 (growth differentiation factor 5)

Phenotype: Stippling of the epiphyses of the distal phalanges of the hand
Identifier: HP:0010255
Synonyms: Speckled calcifications in the end part of the outermost hand bones
Parent terms: is a Epiphyseal stippling of finger phalanges; is a Abnormality of the epiphyses of the distal phalanx of finger
Child terms with annotated genes: Stippling of the epiphysis of the distal phalanx of the thumb (2)
